# Cryptococcosis

Organism: Homo sapiens
Source: Enrichr library Rare Diseases AutoRIF ARCHS4 Predictions
Set type: genes associated with a disease
Resource: https://amp.pharm.mssm.edu/geneshot/

Genes (200):
ABCD1, ACP5, ACSL1, ADA2, ADGRE2, ADORA2A, AMPD3, AOAH, AP5B1, APOBR, AQP9, ARAP1, ARRB2, BCL3, C1QA, C1QC, C3AR1, C5AR1, CAPG, CASP5, CCL3L3, CCR1, CCR5, CCRL2, CD14,
CD163, CD274, CD4, CD40, CD53, CD68, CD86, CEBPB, CLEC4E, CMKLR1, CMPK2, CREG1, CSF1R, CTSB, CTSD, CTSH, CTSS, CTSZ, CXCL16, CXCL3, CYBA, CYBB, CYP27A1, CYTH4, DHX58,
DRAM1, EFHD2, EHD1, ELF4, ELL, EMILIN2, FCER1G, FCGRT, FERMT3, FGR, FLVCR2, FOLR2, FTL, GBP2, GM2A, GMIP, GPR132, GPR84, GRAMD1A, GRN, HCK, HCLS1, HELZ2, HK3, HLA-A,
HLA-DRB1, ICAM1, IER3, IFI30, IFI35, IFIT3, IFNGR2, IL10RA, IL15RA, IL1B, IL1RN, IL27, IRAK2, IRF5, IRF7, ITGAX, KMO, LACTB, LAP3, LAPTM5, LCP2, LGALS9, LILRA6, LILRB1, LILRB2,
LILRB3, LILRB4, LILRB5, LITAF, LYN, MAN2B1, MAPKAPK2, METRNL, MGAT1, MMP19, MMP9, MOB3C, MPEG1, MSC, MX2, MYO9B, NCF2, NCKAP1L, NFKB1, NFKB2, NFKBIE, NINJ1, NOD2, NPC2, NPL,
NR1H3, OAS1, OAS2, OASL, OGFR, OSCAR, PARP10, PARP12, PFKFB3, PIK3AP1, PIK3R5, PILRA, PIM3, PLAUR, PLEK, PLEKHO1, PLEKHO2, PPP1R18, PRKCD, PSAP, PTAFR, RAB20, RAB7B, RELB, RHOG,
RNF19B, RPS6KA1, SBNO2, SECTM1, SIGLEC1, SIGLEC9, SIRPA, SLAMF7, SLAMF8, SLC15A3, SLC2A6, SLC43A2, SLC7A7, SOCS1, SOCS3, SOD2, SPHK1, SPI1, SQOR, SRC, STAB1, STK40, STX11, STXBP2, SUSD6,
TAP1, TBXAS1, TCIRG1, THEMIS2, TICAM1, TLR2, TLR8, TMBIM1, TMEM127, TNF, TNFAIP2, TNFRSF14, TNFRSF1B, TNFSF13, TNIP1, TOM1, TRAF1, TRIM25, TYMP, TYROBP, UNC93B1, VASP, VAV1, VSIG4, ZC3H12A
